Organism: Mus musculus
Source: Alliance of Genome Resources curated wild-type expression
Aspect: anatomical structure

Genes expressed here (8):
- Mmp11 (matrix metallopeptidase 11): (TS22, RNA in situ) PMID:9108368
- Mmp2 (matrix metallopeptidase 2): (TS22, RNA in situ) PMID:9108368
- Pygm (muscle glycogen phosphorylase): (TS23, RNA in situ) PMID:21267068
- Rapgef5 (Rap guanine nucleotide exchange factor (GEF) 5): (TS23, RNA in situ) PMID:31163262; (TS24, RNA in situ) PMID:31163262
- Scube2 (signal peptide, CUB domain, EGF-like 2): (TS25, RNA in situ) PMID:21822616; (TS24, RNA in situ) PMID:21822616
- Timp2 (tissue inhibitor of metalloproteinase 2): (TS22, RNA in situ) PMID:9108368
- Timp3 (tissue inhibitor of metalloproteinase 3): (TS22, RNA in situ) PMID:9108368
- Tmem14c (transmembrane protein 14C): (TS23, RNA in situ) PMID:21267068

Structure: genioglossus
Identifier: EMAPA:18276
Parent terms: part of tongue extrinsic muscle
